Set: BICELLULAR TIGHT JUNCTION
Species: Homo sapiens
Database: Enrichr library COMPARTMENTS Curated 2025
Set type: proteins located in a subcellular compartment
Resource: https://compartments.jensenlab.org/Search

Genes (86):
CLDN22, JAML, RAPGEF2, PATJ, CLDN6, CLDN7, LNX1, TBCD, ARHGAP17, WNK4, CDH5, CLMP, CLDN17, PROC, CLDN12, SYMPK, MARVELD3, OCLN, DLG1, CLDN15, CLDN34, POPDC1, MICALL2, WNK3, SHROOM2,
ASH1L, CLDN19, EPPK1, SH3BP1, CLDN3, CYTH3, FRMD4A, OCEL1, RIGI, CLDN2, PARD6B, CLDN23, CLDN5, MAGI2, PARD6A, RAP2B, MPP7, NPHP1, ECT2, AMOTL2, IGSF5, UBN1, FRMPD2, CLDN4, AMOT,
TJP1, EPCAM, CLDN25, USP53, CYTH1, TJP3, STRN, CLDN1, FRMD4B, POF1B, CLDN20, CLDN14, MARVELD2, MTDH, PARD3B, YBX3, NHS, RAB13, PARD3, TJP2, PLXDC1, CLDN18, AMOTL1, CLDN24, AOC1,
CLDN10, CGNL1, CLDN16, RAP2C, CGN, CLDN9, F11R, CXADR, TGFBR1, CLDN8, CLDN11
